GO term: olfactory receptor activity
Species: Rattus norvegicus
Database: Gene Ontology annotations
Description: Combining with an odorant and transmitting the signal from one side of the membrane to the other to initiate a change in cell activity in response to detection of smell.
Identifier: GO:0004984
Synonyms: odorant receptor activity
Parent terms: is a transmembrane signaling receptor activity
Child terms with annotated genes: G protein-coupled olfactory receptor activity (7)
Aspect: molecular function
Evidence codes: IBA biological aspect of ancestor; IDA direct assay; IEA electronic annotation; ISO sequence orthology; ISS sequence or structural similarity; TAS traceable author statement

Genes annotated directly (6):
- Gucy2d (guanylate cyclase 2D): enables, ISO
- Olr59 (olfactory receptor 59): enables, IEA; ISS; IBA; ISO
- Or10j5 (olfactory receptor family 10 subfamily J member 5): enables, IEA; ISO
- Or5v1b (olfactory receptor family 5 subfamily V member 1B): enables, TAS PMID:15060004; IEA; IBA
- Or6a2 (olfactory receptor family 6 subfamily A member 2): enables, IDA PMID:10781022; IDA PMID:11100145; IDA PMID:19101476; IDA PMID:20608641; 3 more
- Or6e1 (olfactory receptor family 6 subfamily E member 1): enables, IEA; ISO

Genes annotated directly: enables, IEA; IBA (781):
AC107331.1, ENSRNOG00000064353, ENSRNOG00000066038, ENSRNOG00000066602, ENSRNOG00000067327, ENSRNOG00000069156, LOC100912028, LOC102554388, LOC102555599, LOC103691839, LOC120093079, LOC120094362, LOC120101452, Olfr1177, Olfr1350, Olr1024, Olr1052, Olr1088, Olr1092, Olr1102, Olr1177, Olr1191, Olr1198, Olr1271, Olr1469,
Olr1471, Olr1493, Olr1500, Olr1520, Olr1571, Olr1585, Olr1869, Olr1877, Olr271-ps1, Olr36, Olr385, Olr440, Olr551, Olr621, Olr623, Olr673, Olr703, Olr726, Olr908, Olr920, Olr936, Olr943, Olr947, Olr952, Or10a2,
Or10a3, Or10a4, Or10a48, Or10a49, Or10a5, Or10aa3, Or10ab4, Or10ac1, Or10ag2, Or10ag54, Or10ag57, Or10ag58, Or10ag59, Or10ag59b, Or10ah1-ps1, Or10ak11, Or10ak13, Or10ak14b, Or10ak7, Or10ak7b, Or10ak7e, Or10ak7f, Or10am5, Or10c1, Or10d1b,
Or10d1g, Or10d4, Or10d4b, Or10d5b, Or10d5j, Or10d5jl, Or10g1b, Or10g3, Or10g3c, Or10g6, Or10g9, Or10g9b, Or10h28, Or10j2, Or10j3b, Or10k2, Or10p1l1, Or10p22, Or10q12, Or10s1, Or10u3, Or10u3b, Or10v1, Or10w3, Or11m3,
Or11n2, Or12d14, Or12d14b, Or12d14c, Or12d17, Or12d2b, Or12d2c, Or12e1, Or12e10, Or12e13b, Or12e14, Or12e8, Or12e9, Or12j2b, Or12j4, Or12k7b, Or12k8, Or13a18, Or13a18b, Or13a26, Or13a27d, Or13c25, Or13c3b, Or13c3g, Or13c7b,
Or13f5, Or13j1, Or13l2, Or13n4, Or13n4b, Or13p10, Or13p3, Or13p5, Or13p8b, Or13p9, Or14a257, Or14a257b, Or14a257c, Or14a257d, Or14a260, Or14c39, Or14c39b, Or14c43, Or14j10b, Or14j15, Or14j3b, Or14j3d, Or14j3e, Or14j5e, Or14j6,
Or14n1, Or14p1, Or1a1b, Or1aa2, Or1ad1, Or1ad6, Or1ak2, Or1e16, Or1e16d, Or1e18, Or1e1d, Or1e1e, Or1e1fl1, Or1e20b, Or1e25, Or1e26b, Or1e27, Or1e27b, Or1e31, Or1e34, Or1e35, Or1e35b, Or1f19e, Or1f19f, Or1f20e,
Or1f21c, Or1f27, Or1f28, Or1f29l1, Or1f31, Or1f32, Or1f45, Or1j1, Or1j10, Or1j12, Or1j12b, Or1j13b, Or1j13c, Or1j14, Or1j20, Or1l4, Or1l8, Or1n2, Or1o1, Or1o11, Or1o11c, Or1o2, Or1o2b, Or1o2e, Or1q1,
Or1r1, Or1s2, Or1x2, Or1x2b, Or1x2c, Or1x2d, Or2a14, Or2a20, Or2a25, Or2a5, Or2a57, Or2a7, Or2aa1, Or2ag18, Or2ag2, Or2ag20, Or2ag2b, Or2ah1, Or2aj4, Or2aj4b, Or2ak4, Or2ak4e, Or2ak5, Or2ak5b, Or2ak5d,
Or2ak5e, Or2ak6c, Or2ak6e, Or2at1, Or2b11, Or2b2, Or2b4, Or2d2, Or2d36b, Or2d3c, Or2d4, Or2f1b, Or2f2, Or2g25, Or2g7, Or2h1, Or2h15, Or2h1b, Or2h2, Or2h2c, Or2j3, Or2k2, Or2n1g, Or2n1j, Or2r3b,
Or2t1, Or2t35, Or2t44b, Or2t45, Or2t47, Or2t47e, Or2t48d, Or2v1, Or2v2, Or2w1c, Or2w6, Or2y11, Or2y14, Or2y15, Or2y16, Or2y1c, Or2y1h, Or3a1, Or3a1e, Or3a1f, Or4a15b, Or4a2, Or4a47, Or4a66, Or4a66b,
Or4a70, Or4a71, Or4a73, Or4a77, Or4a77c, Or4a77d, Or4a80, Or4b1, Or4b13b, Or4b1c, Or4b1d, Or4c104, Or4c107, Or4c109, Or4c110, Or4c112, Or4c112b, Or4c114, Or4c115, Or4c116, Or4c117, Or4c120, Or4c121, Or4c122, Or4c123,
Or4c125, Or4c129, Or4c15b, Or4c3, Or4c31, Or4c31b, Or4c35, Or4c3e, Or4c58, Or4d10, Or4d10c, Or4d5, Or4d6, Or4e1, Or4f14, Or4f14f, Or4f15, Or4f4a, Or4f5, Or4f52, Or4f54, Or4f56, Or4f58, Or4f59, Or4f6,
Or4f60, Or4f60b, Or4f61d, Or4f62, Or4f7b, Or4g16, Or4g17, Or4k1, Or4k35, Or4k42b, Or4k48b, Or4k49, Or4k5, Or4k50, Or4k52, Or4k6, Or4l1, Or4n4, Or4p18b, Or4p19, Or4p20, Or4p22, Or4p22d, Or4p22e, Or4p4,
Or4p8, Or4q3, Or4s2, Or4x11, Or4x5, Or4x6, Or4z4, Or51a10, Or51a25, Or51a25b, Or51a25bl1, Or51a41, Or51a42, Or51a7, Or51a7b, Or51aa2, Or51ab3, Or51ac3, Or51af1, Or51ah3, Or51b17, Or51b4, Or51b4b, Or51b6, Or51b6b,
Or51d1, Or51f1f, Or51f2, Or51f23c, Or51f4, Or51g1, Or51g2, Or51h1, Or51h5, Or51i1, Or51i2, Or51k2, Or51k7, Or51l1, Or51l14, Or51p1, Or51q1, Or51q1d, Or51q1e, Or51r1, Or51s1, Or51t1, Or51v14, Or51v8, Or51v8b,
Or52a20, Or52a20l1, Or52ab2, Or52ab2b, Or52ab4, Or52ac1, Or52ad1, Or52ae7, Or52ae8, Or52ae8b, Or52b1, Or52b2, Or52b4, Or52d1, Or52d13, Or52e15, Or52e15b, Or52e15c, Or52e18, Or52e19, Or52e2, Or52e3, Or52e4, Or52e5, Or52e51,
Or52e7, Or52e8, Or52e8b, Or52h1, Or52h2, Or52h7, Or52h9, Or52i2, Or52j3b, Or52k1, Or52k2, Or52l1, Or52l1b, Or52m2, Or52n1b, Or52n20, Or52n2b, Or52n2e, Or52n3, Or52n4, Or52n4c, Or52n4d, Or52n4e, Or52p2, Or52r1,
Or52r1c, Or52s1, Or52s1b, Or52s20, Or52s6, Or52w1, Or52z12, Or52z13, Or52z14, Or55b10, Or55b4, Or56a5, Or56b2b, Or56b2k, Or56b6b, Or5a1, Or5a21, Or5ac15, Or5ac21, Or5ac22, Or5ac23b, Or5ac25, Or5ae1, Or5af1, Or5af1b,
Or5af1c, Or5ak22, Or5ak24, Or5ak4, Or5al1, Or5al5b, Or5al7, Or5an1b, Or5an9, Or5ap2, Or5aq1, Or5aq1b, Or5aq1d, Or5aq6, Or5aq7, Or5aq7b, Or5as1, Or5b100, Or5b104, Or5b104b, Or5b107, Or5b114, Or5b116b, Or5b123b, Or5b12b,
Or5b17, Or5b24, Or5b95l1, Or5b96, Or5b99, Or5bb12, Or5be3, Or5bh3, Or5bs2, Or5c1, Or5d14l1, Or5d18, Or5d35, Or5d37, Or5d41, Or5d45, Or5g24, Or5g25, Or5g27, Or5g27b, Or5g28, Or5g29, Or5g9, Or5h17c, Or5h27,
Or5h27b, Or5i1, Or5j1, Or5k15, Or5k16, Or5k8, Or5l13, Or5l14b, Or5m10, Or5m10b, Or5m11, Or5m3, Or5m8, Or5m9, Or5p1, Or5p4, Or5p5, Or5p52, Or5p53, Or5p58, Or5p59, Or5p5b, Or5p6, Or5p60c, Or5p60d,
Or5p66, Or5p66b, Or5p68, Or5p69, Or5p69b, Or5p6b, Or5p72, Or5p76b, Or5p78, Or5p78c, Or5p79, Or5p80, Or5p81, Or5t16, Or5t18, Or5t7, Or5t9, Or5t9b, Or5w1, Or5w11, Or5w12, Or5w13, Or5w13b, Or5w14, Or5w15,
Or5w16, Or5w17, Or5w19, Or5w20, Or5w22, Or5w8, Or6aa1b, Or6ae1, Or6al1, Or6al2, Or6all1, Or6b3, Or6b6, Or6c1, Or6c2, Or6c201, Or6c202, Or6c202e, Or6c207, Or6c208b, Or6c212, Or6c213c, Or6c213f, Or6c214, Or6c214b,
Or6c216, Or6c2b, Or6c33, Or6c33b, Or6c35, Or6c35d, Or6c35f, Or6c38, Or6c3b, Or6c3d, Or6c63, Or6c68, Or6c69b, Or6c69e, Or6c6b, Or6c6f, Or6c6h, Or6c6i, Or6c70, Or6c74, Or6c75, Or6c76b, Or6c8, Or6c88, Or6d14,
Or6d15b, Or6f1, Or6f2, Or6k8, Or6n1, Or6p1, Or6y1, Or7a37, Or7a38, Or7a38b, Or7a38c, Or7a38d, Or7a38e, Or7a41, Or7a44, Or7c19, Or7d10, Or7d11c, Or7d12, Or7e169c, Or7e171, Or7e171b, Or7e171d, Or7e173, Or7e173b,
Or7e173d, Or7e176, Or7e176b, Or7e177, Or7e178, Or7g12, Or7g16, Or7g17, Or7g18, Or7g21, Or7g22, Or7g23, Or7g23b, Or7g23c, Or7g23e, Or7g24, Or7g25c, Or7g26, Or7g26b, Or7g29, Or7g31, Or7g32, Or7g33, Or7g33c, Or7g34,
Or7g34b, Or7g41, Or7g89, Or7h7, Or7h7b, Or8a1, Or8a1b, Or8b101, Or8b101d, Or8b12c, Or8b1b, Or8b3, Or8b35, Or8b37, Or8b39, Or8b3c, Or8b42, Or8b43, Or8b47, Or8b51, Or8b51b, Or8b52, Or8b53, Or8b54b, Or8b54c,
Or8b56, Or8b56g, Or8b57, Or8b9, Or8c10, Or8c10b, Or8c11, Or8c15b, Or8c16, Or8c17, Or8c18, Or8c19, Or8d4, Or8d6, Or8g17d, Or8g18c, Or8g2, Or8g20e, Or8g21, Or8g23, Or8g24, Or8g28, Or8g34, Or8g34b, Or8g36b,
Or8g36c, Or8g37, Or8g37b, Or8g4, Or8g50, Or8g50b, Or8g51, Or8g52b, Or8h10b, Or8h10c, Or8h7b, Or8i2, Or8j3, Or8j3b, Or8k1, Or8k16, Or8k16b, Or8k20, Or8k22, Or8k24, Or8k25, Or8k27, Or8k30b, Or8k32, Or8k33,
Or8k39, Or8k40, Or8s10, Or8s16, Or8s2, Or8s8, Or8u10, Or8u3, Or8u8, Or8u9, Or8w1, Or8w1b, Or9e1, Or9e1b, Or9g10, Or9g19, Or9g4, Or9i13, Or9i14, Or9i1b, Or9i2, Or9k2, Or9m1b, Or9m1l1, Or9q1,
Or9q2, Or9r3, Or9r3b, Or9r3c, Or9s14, Or9s14b

Genes annotated directly: enables, IBA (5):
- Csprs (component of Sp100-rs)
- LOC120100835 (vomeronasal type-2 receptor 1-like)
- Vom2r45 (vomeronasal 2 receptor, 45)
- Vom2r46 (vomeronasal 2 receptor, 46)
- Vom2r47 (vomeronasal 2 receptor, 47)

Genes annotated directly: enables, IEA (470):
LOC120093759, LOC120093836, LOC120094365, LOC120094366, LOC120095328, LOC120098956, LOC120101681, LOC134484036, LOC134484821, LOC134484903, LOC134484904, LOC134486299, Olfr164, Olr1057, Olr1090, Olr1093, Olr1096, Olr1143, Olr1214, Olr1400, Olr1428, Olr1433, Olr1451, Olr1454, Olr1481,
Olr1505, Olr1537, Olr1563, Olr1564, Olr1610, Olr1675, Olr1720, Olr193, Olr220, Olr387, Olr5, Olr520, Olr655, Olr716, Olr765, Olr906, Olr951, Olr990, Or10a3c, Or10aa1, Or10ab5, Or10ag52, Or10ag52b, Or10ag54b, Or10ak14,
Or10al27, Or10al4b, Or10al4c, Or10al5b, Or10al6, Or10al7, Or10d1, Or10d5, Or10g1, Or10h1, Or10h1d, Or10j27, Or10j3, Or10j7, Or10n7, Or10p1, Or10q1, Or10v9b, Or10w1, Or10x1, Or10x1b, Or10z1, Or11a4, Or11g2, Or11g24,
Or11g26, Or11g26b, Or11g27, Or11h23b, Or11h4, Or11h4c, Or11h4d, Or11h6, Or11l3, Or12d13, Or12d2, Or12e7, Or12j2, Or12j3, Or12j5, Or12k5, Or12k7, Or13a1, Or13a18c, Or13a19, Or13a19b, Or13a19c, Or13a23, Or13a25, Or13a26b,
Or13a26c, Or13a27, Or13a27b, Or13a27c, Or13a27e, Or13c3, Or13c3c, Or13c3e, Or13c3f, Or13c7, Or13c7c, Or13c7d, Or13c7e, Or13c9, Or13d1, Or13e8, Or13f5l1, Or13g1, Or13m2, Or13p4, Or14a258, Or14c40, Or14j1, Or14j3, Or14j5,
Or14j5b, Or14j5c, Or1a1, Or1ad8, Or1af1, Or1b1, Or1e1, Or1e1c, Or1e21, Or1e21b, Or1e22, Or1e23, Or1e28, Or1e32, Or1e33, Or1f19, Or1f20, Or1f20b, Or1f20d, Or1f21, Or1f21b, Or1f29, Or1f30, Or1f33, Or1i2,
Or1j13, Or1j15, Or1j15b, Or1j16, Or1j16b, Or1j19, Or1j21, Or1j22, Or1j4, Or1j8b, Or1l4b, Or1m1, Or1n1, Or1n1b, Or1o2c, Or1p1, Or1p1e, Or2a51, Or2a52, Or2ab1, Or2ad1, Or2ag1, Or2ag13, Or2ag16, Or2ag16b,
Or2ag17, Or2ag19, Or2ag19b, Or2ak4c, Or2ak4f, Or2ak5f, Or2ak6b, Or2bd2, Or2d2b, Or2d3, Or2d36, Or2f1, Or2g1, Or2i1, Or2l13, Or2l13c, Or2l5, Or2m12, Or2m13, Or2n1, Or2n1e, Or2n1el1, Or2n1h, Or2n1i, Or2n1k,
Or2n1l, Or2n1n, Or2p2, Or2q1, Or2r11, Or2r3, Or2t26, Or2t29, Or2t43, Or2t44, Or2t45b, Or2t47d, Or2t48, Or2t6, Or2v2b, Or2v2c, Or2w1, Or2w2, Or2y12, Or2y13, Or2y1d, Or2y1e, Or2y1g, Or3a4, Or4a15,
Or4a68, Or4a69, Or4a72, Or4a77b, Or4a77e, Or4a78, Or4a81, Or4c1, Or4c10, Or4c102, Or4c105, Or4c105b, Or4c108, Or4c108b, Or4c109b, Or4c10b, Or4c11, Or4c111, Or4c117b, Or4c12, Or4c124, Or4c124b, Or4c127, Or4c15, Or4c29,
Or4c31c, Or4c31e, Or4c52, Or4c99, Or4d11, Or4d2, Or4d2b, Or4e5, Or4f14d, Or4f14e, Or4f47, Or4f4b, Or4f53, Or4f53b, Or4f57, Or4f61b, Or4f6b, Or4f7, Or4f7c, Or4g7, Or4k15, Or4k15c, Or4k1l1, Or4k2, Or4k36,
Or4k37, Or4k44, Or4k45, Or4k46, Or4k48, Or4k51, Or4k77, Or4n5, Or4p18, Or4p23, Or4p7, Or4x11c, Or4x13, Or51a39, Or51ag1, Or51e1, Or51f1, Or51f1g, Or51f5, Or51k1, Or52ae10, Or52ae7b, Or52e5b, Or52j3, Or52m1,
Or52n1, Or52n2, Or52n2f, Or52p1, Or52s19, Or52x1, Or56a3b, Or56b2, Or56b6, Or5a3, Or5ac19, Or5ac23, Or5ac24, Or5ae2, Or5ak25, Or5an1, Or5an10, Or5an6, Or5ap2b, Or5au1, Or5b102, Or5b105, Or5b106, Or5b109, Or5b113,
Or5b116, Or5b12, Or5b123, Or5b124, Or5b21, Or5b3, Or5b95, Or5d14, Or5d20, Or5d40, Or5d41b, Or5d46, Or5d47, Or5e1, Or5h17, Or5h17b, Or5h18, Or5h24, Or5h24b, Or5h25, Or5h25b, Or5h25d, Or5h26, Or5h26b, Or5k14,
Or5k17, Or5k3, Or5m13, Or5m13b, Or5m5, Or5o1, Or5p50, Or5p56, Or5p60b, Or5p73, Or5p76, Or5t5, Or5t5b, Or5w18, Or5w8b, Or6aa1, Or6b1, Or6b13, Or6b2, Or6b9, Or6c1h, Or6c206, Or6c208, Or6c211, Or6c215,
Or6c219, Or6c3, Or6c66b, Or6c69, Or6c69d, Or6c7, Or6d12, Or6d12b, Or6d12c, Or6d13, Or6d13b, Or6d13c, Or6d15, Or6k2, Or6k4, Or6k6, Or6n2, Or6s1, Or6x1, Or6z1, Or6z3, Or6z5, Or6z7, Or7a35, Or7a36,
Or7a39, Or7c70, Or7d9, Or7e166, Or7e169, Or7e174, Or7g20, Or7g25, Or7g30, Or7g35, Or7h8, Or7r1, Or8b1, Or8b101b, Or8b101c, Or8b12, Or8b12d, Or8b1c, Or8b1d, Or8b4, Or8b43b, Or8b44, Or8b44b, Or8b45, Or8b46,
Or8b46b, Or8b46c, Or8b46d, Or8b49, Or8b50, Or8b53b, Or8b55, Or8b59, Or8b8, Or8c13, Or8c16c, Or8c20, Or8c9, Or8g18e, Or8g20, Or8g20b, Or8g26, Or8g26c, Or8g2c, Or8g30, Or8g35, Or8g35b, Or8g37c, Or8g52, Or8h10,
Or8h11, Or8h6, Or8h7, Or8h9, Or8k23, Or8k3, Or8k31, Or8s5, Or9a2, Or9a4, Or9g20, Or9g3, Or9g4b, Or9i16, Or9s13, Or9s15, Or9s18, Or9s23, Or9s23b, Or9s27

Genes annotated directly: enables, IEA; IBA; ISO (9):
Or10d3, Or1ad5, Or5ar1, Or10d4c, Or1d2, Or4e2, Or4m1, Or2c1, Olr35
